# glycine:2-oxoglutarate transaminase activity

Organism: Macaca mulatta
Source: Gene Ontology annotations
Aspect: molecular function
Evidence codes: IEA electronic annotation

Catalysis of the reaction: glycine + 2-oxoglutarate = glyoxylate + L-glutamate.

Genes annotated directly (1):
- AADAT (aminoadipate aminotransferase): enables, IEA

Identifier: GO:0047958
Synonyms: glutamate-glyoxylate transaminase activity; glycine:2-oxoglutarate aminotransferase activity; L-glutamate:glyoxylate aminotransferase activity
Parent terms: is a amino acid transaminase activity
